# inflammatory diarrhea

Organism: Homo sapiens
Source: Harmonizome dataset DISEASES Text-mining Gene-Disease Association Evidence Scores
Set type: disease
Association: gene-disease associations from automated text-mining of biomedical literature
Measurement: association by text-mining

A gastrointestinal system infectious disease involving diarrhea that occurs when there is damage to the mucosal lining or brush border, which leads to a passive loss of protein-rich fluids, and a decreased ability to absorb these lost fluids. It can be caused by bacterial infections, viral infections, parasitic infections, or autoimmune problems such as inflammatory bowel diseases. It can also be caused by tuberculosis, colon cancer, and enteritis. (Human Disease Ontology, DOID_0050132)

Genes (29):
- LTF (lactotransferrin)
- HDAC11 (histone deacetylase 11)
- CXCL8 (C-X-C motif chemokine ligand 8)
- CD48 (CD48 molecule)
- TLR5 (toll like receptor 5)
- FUT2 (fucosyltransferase 2 (H blood group))
- COX5A (cytochrome c oxidase subunit 5A)
- CCL20 (C-C motif chemokine ligand 20)
- CLDN1 (claudin 1)
- CLDN7 (claudin 7)
- TAC1 (tachykinin precursor 1)
- FLNA (filamin A)
- OCLN (occludin)
- NPR1 (natriuretic peptide receptor 1)
- GUCY2C (guanylate cyclase 2C)
- MYD88 (MYD88 innate immune signal transduction adaptor)
- IL18 (interleukin 18)
- MPO (myeloperoxidase)
- IL17A (interleukin 17A)
- CARD17P (caspase recruitment domain family member 17, pseudogene)
- VIP (vasoactive intestinal peptide)
- CALM3 (calmodulin 3)
- CALM2 (calmodulin 2)
- TNF (tumor necrosis factor)
- CALM1 (calmodulin 1)
- MAPK8 (mitogen-activated protein kinase 8)
- CRH (corticotropin releasing hormone)
- CTLA4 (cytotoxic T-lymphocyte associated protein 4)
- NR3C1 (nuclear receptor subfamily 3 group C member 1)
